DIGEsamples compare WT-CIA-CIC-common CIAandCIC only
Homo sapiens, Enrichr library Enrichr Users Contributed Lists 2020

Set type: gene lists contributed by users
Resource: https://maayanlab.cloud/Enrichr

Genes (147):
ABCC4, TMEM109, KDELR1, CLU, AP1S1, UQCC3, RAB4A, IGLL5, ZC3HC1, CRLF3, DRG2, PI4KA, CHMP7, ASH2L, LIMS1, COMMD1, CDK4, BSDC1, GTF2E2, TGOLN2, LSS, ENY2, TMEM258, PDXDC1, SLC20A2,
NDFIP1, FIP1L1, PREB, NCOA7, MB21D2, SCAMP1, FNDC3A, UQCC1, PPP3CA, HMG20A, PLCH2, AKT1, YY1, EPG5, BET1, SAMHD1, PLP2, FCHO2, DDX20, MSRB3, IVNS1ABP, DPY30, LTN1, MRPS34, HMOX1,
RBX1, MVD, HOOK3, MRPL17, EIF2B5, NDRG1, GTF2H1, RCN3, SLC1A4, PIGK, WASF2, SFT2D2, MICU2, GLA, GPATCH4, MXRA7, NDUFA12, COX6C, FOXRED1, DNAJC3, CNOT2, ACSS2, STX18, CWC15, PPCDC,
CD276, NELFE, SPATS2, BIRC2, SUN2, MEA1, TPMT, KCTD9, PLEKHG4, GYG1, KCMF1, GALNT1, BRAT1, DRAP1, ATP6V1E2, RINT1, PIN4, ELOVL5, NCAPH, GSTZ1, EVPL, MAPKAP1, NUP153, AACS, URI1,
SPCS3, TRIM56, MYCBP, NDUFA2, PPIL4, CALB2, TNFRSF10C, SERPINB12, DCBLD2, RPAP1, SSU72, MNAT1, IGLL1, TRIM32, NUP85, POLE4, RTTN, ADNP, CLK3, ABHD11, TNFAIP8, ORC3, SF3B5, RRP12, PDXDC2P,
PAF1, TP53, TIMELESS, TNFRSF10A, HSDL1, TNFRSF10B, TNFRSF10D, LAMTOR3, LRBA, PPFIBP1, PDRG1, QTRT1, KIF18A, FECH, SLC44A1, CHERP, RIF1, STX6, ARSA, GPHN, LYRM7, GGACT
